# PD047502

Organism: Homo sapiens
Source: Probes & Drugs

Targets (5):
- DRD3 (dopamine receptor D3): cellular pActivity 6.71
- ADRB1 (adrenoceptor beta 1): cellular pActivity 6.97
- AMPC: biochemical pActivity 4.35
- DRD2 (dopamine receptor D2): cellular pActivity 6.4
- RORC (RAR related orphan receptor C): biochemical pActivity 6.4
